Phenotype: increased cerebellar foliation
Species: Mus musculus
Database: Mouse Genome Informatics, Mammalian Phenotype annotations of single-gene genotypes
Description: the cerebellar lobules are increased in size or number
Identifier: MP:0020531
Synonyms: increased cerebellum foliation; increased folia
Parent terms: is a abnormal cerebellar foliation

Genes whose perturbation gives this phenotype (1):
- Otx1 (orthodenticle homeobox 1): Otx1<tm1Asim>/Otx1<tm1Asim> PMID:8841200
